# lipofibroblast cell of ureter, ureter

Organism: Homo sapiens
Source: Human Reference Atlas ASCT+B tables
Organ: ureter

Gene markers (3):
- SLPI (secretory leukocyte peptidase inhibitor)
- PILRA (paired immunoglobin like type 2 receptor alpha)
- APOE (apolipoprotein E)

Located in: lamina propria of ureter
